Cell type: Pro-inflammatory M1 macrophage, Hypothalamus
Species: Mus musculus
Database: CellMarker 2.0
Papers: Visceral adipose tissue imparts peripheral macrophage influx into the hypothalamus. Journal of neuroinflammation 2021 (PMID 34154608)
Tissue: Hypothalamus
Condition: normal

Marker genes (1):
- Itgax (integrin alpha X): experiment (PMID 34154608)
